# Brain expression cluster 56: Hypothalamus - Neuropeptide signaling

Organism: Homo sapiens
Source: Human Protein Atlas

Genes (394):
SOX11, CENPVL1, VWA5A, HACD3, DDX28, PLXNC1, BCL2L10, C14orf39, PDE8B, C12orf75, NIPAL1, TCEAL1, DCX, OXT, IGSF5, PIWIL2, NPY4R2, CASK, CENPVL2, BTBD17, KLHDC8B, GAD1, ESM1, MC3R, CD274,
ECEL1, GABRG1, SIGMAR1, HNRNPAB, TMEM91, EARS2, GPRIN2, PRKAR2A, NPVF, PAFAH1B3, BAIAP3, TSPYL2, PRRG3, KTI12, USP11, HMX3, N4BP2, GLP1R, GHRH, OTP, CITED1, NBDY, EZHIP, ARHGAP36, PCYT1A,
PBDC1, ZCCHC3, NXF2B, CFC1, ENSG00000198211, ZDHHC15, BSX, CNN1, PGR, SCN7A, TP53BP1, RWDD2A, HDC, SHFL, SFTPD, SLC38A4, AGPAT2, UTP25, TBCA, NPY4R, ISM2, MYH7, TAF1B, PNMA1, EIF2AK2,
MAGED4, USP51, DGUOK, ZMYM3, WNT4, SMKR1, SPIN1, MAGED4B, CCR10, GZMB, HMX2, HCRT, TRBV7-2, ERBB4, INO80C, HAP1, SPIN4, ST8SIA3, PCSK1, H4C15, PCDH7, PNMA8C, MTARC1, C1orf232, GAST,
B3GALT5, GHSR, LPA, GPR101, CRCP, GALR1, IMPACT, SIX6, GAL, TSPAN33, TERF2IP, NGB, ADAM29, FAM47E, DNAH14, SCMH1, GSTM2, ZNF839, FOXB2, TM6SF2, PCDH11X, PCSK1N, LRRC61, PRH1-PRR4, CENPS-CORT,
FDXACB1, CYP4X1, GPR139, ECE2, NKX2-1, EXOSC7, POLR1H, ISL1, DMRTC1, GLRA2, TRH, FBXO6, GSX1, DZIP1, SCG2, PRDM12, ZNF709, ZCCHC12, TMEM9, TEX26, RNF145, PCDH17, FAM169A, IL13RA2, DKK1,
TLE6, PWWP3B, MALL, IGLV7-46, GOLT1A, CUL7, MC4R, GHR, POTEJ, MID2, ZCCHC18, PNMA2, MRPL57, DLX1, MEST, SCN9A, MRFAP1L2, CSRNP3, FNDC3A, SMIM48, TSPAN13, USP27X, SLC32A1, DIRAS3, OR8B3,
FAM236D, SMCO4, ANKRD34B, CYP4Z1, CITED4, SIM1, DDX25, FKBP11, N4BP2L1, ACTA1, CEP20, EFNB3, PEG3, NPM3, GCK, AEN, TPST1, TAC3, RBAK-RBAKDN, LRRN3, HES5, FAM236C, AHI1, BRS3, GPR50,
PODNL1, NR0B1, MAGEL2, GABRE, DLX2, CEP250, NPW, ING2, GPRASP2, LIN28B, PVR, KBTBD6, PRG4, KCNA6, ERAS, TOE1, IGSF1, GOLM1, MEAF6, LANCL3, CYP2C8, MBTPS1, WDR82, CD200, DLK1,
RADX, USP22, SPMIP5, ESR1, GREB1, PMCH, RNF180, EID2B, VGF, TENT5A, SLCO5A1, XKRX, HMGCLL1, FNDC9, PAM, PUM1, MORN4, FMO2, NPY, HGSNAT, IRS4, ELAC1, TUFT1, RAE1, LMAN2L,
QPCT, NFAT5, TMX4, TMEM215, MAGEF1, CILP2, C22orf42, MEA1, POMC, GPC3, POR, NANOS1, LRRC3, AVP, CCDC188, TOX2, VAX1, LRCH2, GABRQ, DGKK, PHF13, STAT5B, TMIE, BRINP3, AMHR2,
FFAR4, TMED8, ENSG00000275674, AGRP, KCNK15, B4GALT3, SCN5A, GAD2, HTATSF1, NUDT10, CXXC4, SPRR2G, DEUP1, SOX3, H4C16, AIFM2, SYBU, MSL3, SERTM2, FBXO21, RRP36, GLRA3, NDN, OR8B4, MYL7,
IL17REL, AIRE, PNMA5, CLC, TTC22, P3H4, GABRG3, GSC, SHISAL2B, FEZF1, PARM1, ELAPOR1, PRKG1, RMI1, B4GAT1, PGAP1, PANX3, CENPVL3, TTC8, CALCR, HENMT1, GSPT2, RHBDD2, PEX11A, INTS3,
BLCAP, COPG2, OR8B2, PJA1, PWWP4, PTDSS1, MDK, RBP4, GUCA1A, PNMA6F, NPB, NOL4, DLX6, NEXMIF, RNF25, EPCAM, PRR15, SDHAF4, KISS1, STK26, CXCL2, COL7A1, SOX1, SYT6, DLX5,
PEG10, RYR1, ERO1A, TMEM17, TMEM263, STAT5A, SORCS3, UBE3D, TPK1, H4C14, SSTR5, SHISAL2A, ASPG, GPR179, CSN1S1, OR8D2, TXNRD3, SIX3, GRHL1, RTP1, CCDC187, PCYOX1, KLHDC10, ETNK1, CNOT12,
PCBD1, CDH4, NPAP1, NR5A1, TMEM114, SST, HTR1B, LONRF2, ADGRF4, C1QTNF7, UNC5D, RPRM, NUDT11, SLC26A11, NKX2-4, REM2, PNMA8A, PENK, PRPH2
